Organism: Xenopus laevis
Source: Alliance of Genome Resources disease annotations
Evidence codes: IEA electronic annotation

Associated genes (2):
- cdk6.L (cyclin-dependent kinase 6 L homeolog): implicated via orthology, IEA based on CDK6 (Hsa)
- cdk6.S (cyclin-dependent kinase 6 S homeolog): implicated via orthology, IEA based on CDK6 (Hsa)

Disease: primary autosomal recessive microcephaly 12
A primary autosomal recessive microcephaly that has material basis in homozygous or compound heterozygous mutation in the CDK6 gene on chromosome 7q21.
Identifier: DOID:0070284
Synonyms: CDK6-related condition; MCPH12
Parent terms: is a autosomal recessive primary microcephaly
